Phenotype: Focal impaired awareness tonic seizure
Species: Homo sapiens
Database: Human Phenotype Ontology gene annotations
Description: A focal tonic seizure in which awareness is partially or fully impaired at some point during the seizure.
Identifier: HP:0032724
Parent terms: is a Focal tonic seizure; is a Focal impaired awareness motor seizure

Genes with this phenotype in their diseases (1):
- OTUD7A (OTU deubiquitinase 7A): neurodevelopmental disorder with hypotonia and seizures (OMIM:620790, 1/2)
